# bundle of His cell to Purkinje myocyte communication

Organism: Sus scrofa
Source: Gene Ontology annotations
Aspect: biological process
Evidence codes: IEA electronic annotation

The process that mediates interactions between a bundle of His cell and its surroundings that contributes to the process of the bundle of His cell communicating with a Purkinje myocyte in cardiac conduction. Encompasses interactions such as signaling or attachment between one cell and another cell, between a cell and an extracellular matrix, or between a cell and any other aspect of its environment.

Genes annotated directly (1):
- TNNI3K (TNNI3 interacting kinase): involved in, IEA

Further genes annotated to more specific terms (9):
JUP SCN10A DSP CTNNA3 CACNA2D1 DSC2 TRPM4 GJA5 PKP2

Identifier: GO:0086069
Synonyms: bundle of His cardiac muscle cell to Purkinje myocyte communication; ventricular conduction system cell to cell communication
Parent terms: is a cell communication involved in cardiac conduction
Child terms with annotated genes: bundle of His cell to Purkinje myocyte signaling (3); bundle of His cell to Purkinje myocyte communication by electrical coupling (1); bundle of His cell-Purkinje myocyte adhesion involved in cell communication (5)
